Organism: Homo sapiens
Source: Probes & Drugs

Targets (15):
- PRKCH (protein kinase C eta): biochemical pActivity 4.48
- PRKCZ (protein kinase C zeta): biochemical pActivity 4.48
- KDR (kinase insert domain receptor): biochemical pActivity 7.07
- PRKCD (protein kinase C delta): biochemical pActivity 4.48
- PRKCB (protein kinase C beta): biochemical pActivity 4.48
- PRKD3 (protein kinase D3): biochemical pActivity 4.48
- PRKCQ (protein kinase C theta): biochemical pActivity 4.48
- PRKD1 (protein kinase D1): biochemical pActivity 4.48
- SRC (SRC proto-oncogene, non-receptor tyrosine kinase): biochemical pActivity 7.06
- PRKCE (protein kinase C epsilon): biochemical pActivity 4.48
- PRKCG (protein kinase C gamma): biochemical pActivity 4.48
- PRKCI (protein kinase C iota): biochemical pActivity 4.48
- PRKCA (protein kinase C alpha): biochemical pActivity 4.48
- TEK (TEK receptor tyrosine kinase): biochemical pActivity 7.23
- LCK (LCK proto-oncogene, Src family tyrosine kinase): biochemical pActivity 7.28

Compound: PD086323
